Organism: Canis lupus familiaris
Source: Gene Ontology annotations
Aspect: biological process
Evidence codes: IEA electronic annotation

Genes annotated directly: involved in, IEA (5):
CMPK1, UMPS, CTPS2, CTPS1, SLC4A7

Further genes annotated to more specific terms (28):
- A0A8I3NNM6
- A0A8I3NY31
- A0A8I3PX73
- CAD (carbamoyl-phosphate synthetase 2, aspartate transcarbamylase, and dihydroorotase)
- CDADC1 (cytidine and dCMP deaminase domain containing 1)
- CMPK2 (cytidine/uridine monophosphate kinase 2)
- DCK (deoxycytidine kinase)
- DHODH (dihydroorotate dehydrogenase (quinone))
- DTYMK (deoxythymidylate kinase)
- DUT (deoxyuridine triphosphatase)
- LOC102151128 (nucleoside diphosphate kinase, mitochondrial-like)
- LOC102155863 (nucleoside diphosphate kinase A-like)
- LOC102156116 (nucleoside diphosphate kinase A-like)
- LOC483943 (nucleoside diphosphate kinase A-like)
- NME1 (non-metastatic cells 1, protein (NM23A) expressed in)
- NME2 (non-metastatic cells 2, protein (NM23B) expressed in)
- NME4 (NME/NM23 nucleoside diphosphate kinase 4)
- NME5 (NME/NM23 family member 5)
- NME6 (NME/NM23 nucleoside diphosphate kinase 6)
- NME7 (NME/NM23 family member 7)
- NME9 (NME/NM23 family member 9)
- RRM1 (ribonucleotide reductase catalytic subunit M1)
- SHMT1 (serine hydroxymethyltransferase 1)
- TK1 (thymidine kinase 1)
- TYMS (thymidylate synthetase)
- UCK1 (uridine-cytidine kinase 1)
- UCK2 (uridine-cytidine kinase 2)
- UCKL1 (uridine-cytidine kinase 1 like 1)

GO term: pyrimidine nucleotide biosynthetic process
The chemical reactions and pathways resulting in the formation of a pyrimidine nucleotide, a compound consisting of nucleoside (a pyrimidine base linked to a deoxyribose or ribose sugar) esterified with a phosphate group at either the 3' or 5'-hydroxyl group of the sugar.
Identifier: GO:0006221
Synonyms: pyrimidine nucleotide anabolism; pyrimidine nucleotide biosynthesis; pyrimidine nucleotide formation; pyrimidine nucleotide synthesis
Parent terms: is a pyrimidine nucleotide metabolic process; is a nucleotide biosynthetic process; is a pyrimidine-containing compound biosynthetic process
Child terms with annotated genes: pyrimidine ribonucleotide biosynthetic process (24); pyrimidine deoxyribonucleotide biosynthetic process (8); pyrimidine nucleotide salvage (5)
